Set: LINC00923
Species: Homo sapiens
Database: Enrichr library lncHUB lncRNA Co-Expression
Set type: genes whose expression correlates most with the named gene across public RNA-seq samples
Resource: https://amp.pharm.mssm.edu/lnchub/

Genes (100):
- ACIN1 (apoptotic chromatin condensation inducer 1)
- ADAT2 (adenosine deaminase tRNA specific 2)
- AGAP6 (ArfGAP with GTPase domain, ankyrin repeat and PH domain 6)
- ANKAR (ankyrin and armadillo repeat containing)
- ANKRD36B (ankyrin repeat domain 36B)
- ANKRD61 (ankyrin repeat domain 61)
- ARID1B (AT-rich interaction domain 1B)
- ATF7IP2 (activating transcription factor 7 interacting protein 2)
- ATOH1 (atonal bHLH transcription factor 1)
- ATXN3 (ataxin 3)
- C5orf63 (chromosome 5 open reading frame 63)
- C6orf163 (chromosome 6 open reading frame 163)
- CATSPER2 (cation channel sperm associated 2)
- CCDC14 (coiled-coil domain containing 14)
- CCL24 (C-C motif chemokine ligand 24)
- CD200R1L (CD200 receptor 1 like)
- CLK3 (CDC like kinase 3)
- CRACR2A (calcium release activated channel regulator 2A)
- DNAH1 (dynein axonemal heavy chain 1)
- EBLN2 (endogenous Bornavirus like nucleoprotein 2)
- EPOR (erythropoietin receptor)
- FAM186B (family with sequence similarity 186 member B)
- FASTKD1 (FASTK mitochondrial RNA regulator 1)
- FCGBP (Fc gamma binding protein)
- FNBP4 (formin binding protein 4)
- GCNT7 (glucosaminyl (N-acetyl) transferase family member 7)
- GOLGA6L4 (golgin A6 family like 4)
- GOLGA8A (golgin A8 family member A)
- GOLGA8B (golgin A8 family member B)
- GOLGA8H (golgin A8 family member H)
- GOLGA8J (golgin A8 family member J)
- GOLGA8K (golgin A8 family member K)
- GOLGA8N (golgin A8 family member N)
- GOLGA8O (golgin A8 family member O)
- GOLGA8Q (golgin A8 family member Q)
- GOLGA8R (golgin A8 family member R)
- GOLGA8S (golgin A8 family member S)
- GOLGA8T (golgin A8 family member T)
- HELB (DNA helicase B)
- IL23R (interleukin 23 receptor)
- INO80D (INO80 complex subunit D)
- INTS6L (integrator complex subunit 6 like)
- L3MBTL1 (L3MBTL histone methyl-lysine binding protein 1)
- LENG8 (leukocyte receptor cluster member 8)
- LRP5L (LDL receptor related protein 5 like (pseudogene))
- MAN2A2 (mannosidase alpha class 2A member 2)
- MAPKAPK5 (MAPK activated protein kinase 5)
- MCTP2 (multiple C2 and transmembrane domain containing 2)
- MLLT10 (MLLT10 histone lysine methyltransferase DOT1L cofactor)
- MLXIP (MLX interacting protein)
- MROH7 (maestro heat like repeat family member 7)
- MSH5 (mutS homolog 5)
- MTMR8 (myotubularin related protein 8)
- MUC2 (mucin 2, oligomeric mucus/gel-forming)
- MZF1 (myeloid zinc finger 1)
- N4BP2L2 (NEDD4 binding protein 2 like 2)
- NKTR (natural killer cell triggering receptor)
- NPHP3 (nephrocystin 3)
- NPIPB13 (nuclear pore complex interacting protein family, member B13)
- NPIPB2 (nuclear pore complex interacting protein family member B2)
- NPIPB3 (nuclear pore complex interacting protein family member B3)
- NPIPB4 (nuclear pore complex interacting protein family member B4)
- NPIPB5 (nuclear pore complex interacting protein family member B5)
- NPIPB6 (nuclear pore complex interacting protein family member B6)
- NPIPB8 (nuclear pore complex interacting protein family member B8)
- NPIPB9 (nuclear pore complex interacting protein family member B9)
- NR2C1 (nuclear receptor subfamily 2 group C member 1)
- OGT (O-linked N-acetylglucosamine (GlcNAc) transferase)
- PNISR (PNN interacting serine and arginine rich protein)
- PPIP5K2 (diphosphoinositol pentakisphosphate kinase 2)
- PPWD1 (peptidylprolyl isomerase domain and WD repeat containing 1)
- PROX2 (prospero homeobox 2)
- RAD52 (RAD52 DNA repair protein)
- RBM25 (RNA binding motif protein 25)
- RBM39 (RNA binding motif protein 39)
- REP15 (RAB15 effector protein)
- RGL4 (ral guanine nucleotide dissociation stimulator like 4)
- RHAG (Rh associated glycoprotein)
- RNPC3 (RNA binding region (RNP1, RRM) containing 3)
- RSRP1 (arginine and serine rich protein 1)
- SMIM33 (small integral membrane protein 33)
- SPDYE5 (speedy/RINGO cell cycle regulator family member E5)
- SPINK4 (serine peptidase inhibitor Kazal type 4)
- SPTA1 (spectrin alpha, erythrocytic 1)
- SREK1 (splicing regulatory glutamic acid and lysine rich protein 1)
- STX16 (syntaxin 16)
- STXBP5 (syntaxin binding protein 5)
- TARBP1 (tRNA guanosine 2 -O-methyltransferase TARBP1)
- TAS2R20 (taste 2 receptor member 20)
- TAS2R46 (taste 2 receptor member 46)
- TAS2R50 (taste 2 receptor member 50)
- TYW5 (tRNA-yW synthesizing protein 5)
- UBE3D (ubiquitin protein ligase E3D)
- WDR27 (WD repeat domain 27)
- ZNF121 (zinc finger protein 121)
- ZNF169 (zinc finger protein 169)
- ZNF26 (zinc finger protein 26)
- ZNF451 (zinc finger protein 451)
- ZNF514 (zinc finger protein 514)
- ZNF518A (zinc finger protein 518A)
